# Mantle cell lymphoma

Organism: Homo sapiens
Source: Enrichr library Rare Diseases GeneRIF ARCHS4 Predictions
Set type: genes associated with a disease
Resource: https://www.ncbi.nlm.nih.gov/gene/about-generif

Genes (200):
GMIP, KLF13, HLA-B, IRF1, PRMT2IP, PIK3CG, CORO1A, ADCY7, MCL1, CD48, STK4, TCIRG1, AKNA, MAPKAPK2, CD53, MYO1F, ARHGAP25, N4BP1, PIK3AP1, DENND1C, LSP1, EHBP1L1, SIPA1, DOCK2, FMNL1,
ATP2A3, RHOG, NLRC5, VAV1, SYK, FNBP1, UNC13D, ETS1, MX2, STAT6, MSN, IL4R, RFTN1, TMC6, CARD11, HLA-E, PTPRJ, UBALD2, GBP2, SP140, NCKAP1L, NADK, ZDHHC18, LGALS9, HCK,
ARRB2, TEP1, ADGRE2, ARHGEF1, GNAI2, STAT5B, CD40, ABCA7, STXBP2, KDM2A, TRANK1, NUP210, CHST11, RPS6KA1, WDFY4, LCP2, CDC42SE1, MYO9B, TYK2, FBRS, MBD2, CYTH1, NBEAL2, LILRB1, STX11,
GRK2, HCLS1, NCF2, LILRB2, ACTR3, PLEKHA2, ARHGAP45, GRK6, VASP, DENND4B, UNC93B1, EHD1, AOAH, SBNO2, ELF4, CARMIL2, NCF1B, PTPRC, ARAP1, CSF2RB, TLN1, XXBAC-BPG246D15.9, NFKB2, RNF19B, PARP14,
LYN, PILRA, DOK3, DOCK8, NFKB1, ALOX5, TNFRSF1B, EVI2B, AC013264.1, PPP1R18, ADAM8, RAB35, NCF1C, TGFB1, TLR9, OAS2, PTPN6, GPSM3, SHKBP1, PIK3CD, COTL1, NCF1, STAT5A, STK40, LAPTM5,
MOB3A, SEPTIN9, CCDC88B, TFEB, ARHGEF2, LILRB3, SSH2, SASH3, ARHGAP4, SMAP2, TNIP1, THEMIS2, TRIM25, RELT, TLR2, ISY1-RAB43, TNFRSF14, MYO1G, SUN2, SPI1, CRTC2, ZC3H12A, HLA-A, RAPGEF1, ACTR2,
CSK, ARHGAP27, IRF5, MAP4K1, RUNX3, ADAR, SH3BP1, KIAA0040, FGR, CMTR1, ITGAX, AP5B1, PBX2, RASAL3, PSD4, RIN3, MAN2B1, CYTH4, APBB1IP, LITAF, PTPN1, RASSF3, EFHD2, LCP1, IL10RA,
RASSF5, PRKCD, CD19, ARHGAP30, HELZ2, TRAPPC10, PIK3R5, TLR8, OGFR, ADGRE5, CTSS, TAP1, PPP6R1, NOD2, WIPF1, RELB, CD37, IKZF1, ELL, TRAF1, WAS, PTK2B, XPO6, IL17RA, PLCB2
